# Primary bacterial peritonitis

Organism: Homo sapiens
Source: Enrichr library DisGeNET
Set type: genes associated with a disease
Resource: https://www.disgenet.org

Genes (9):
CALCOCO2, CCL2, IFNG, NOD2, NR1H4, SOD1, TLR2, TNF, VEGFA
